Organism: Homo sapiens
Source: Alliance of Genome Resources disease annotations
Evidence codes: IAGP association of genotype and phenotype; IEA electronic annotation

Associated genes (2):
- SLC25A15 (solute carrier family 25 member 15): implicated via orthology, IEA based on CG1628 (Dme), ORT1 (Sce) | implicated, IAGP
- SLC25A2 (solute carrier family 25 member 2): implicated via orthology, IEA based on CG1628 (Dme), ORT1 (Sce)

Disease: ornithine translocase deficiency
An amino acid metabolic disorder that has material basis in deficiency of ornithine translocase resulting in the accumulation of ammonia in the blood.
Identifier: DOID:0050720
Synonyms: HHH; HHHS; HHH syndrome; hyperornithinemia-hyperammonemia-homocitrullinemia syndrome; hyperornithinemia-hyperammonemia-homocitrullinuria; hyperornithinemia-hyperammonemia-homocitrullinuria (HHH) syndrome
Parent terms: is a syndrome; is a Hyperammonemia; is a urea cycle disorder
